SNAPC2 (small nuclear RNA activating complex polypeptide 2)
Homo sapiens, ChEA3 tissue library, hematopoietic

Content: genes co-expressed with the factor in samples of this tissue

Co-expressed genes (300):
SDF4, NELFB, TRAF7, DCAF15, NACC1, RBM42, ESRRA, LRFN4, SCAF1, ZNF598, CLPTM1, GNB2, SCYL1, PKN1, KLF16, FBXW5, DVL1, KHSRP, ARHGDIA, PRELID1, ELK1, SLC4A2, YKT6, RALY, GJD3,
UBE2M, ANAPC2, SF3A2, CORO1B, RPS2, SLC52A2, ZNF768, CCDC106, PGAP6, NUCB1, NDOR1, ERF, EIF5A, DGCR2, TSC22D4, CALM3, ATXN2L, ACTN4, NFKBIL1, AP1S1, APH1A, BAG6, TMUB1, CFL1, HSF1,
EIF4H, FBXL19, ZNF777, RAB35, TELO2, MGAT4B, RPL28, PRRC2A, PFN1, DNM2, RAVER1, GSK3A, PCYT2, U2AF2, ABHD16B, LMF2, ABHD17A, SREBF1, TMEM102, AKT1, PSMD3, FURIN, RP11-343C2.11, MAZ, G6PD,
CEP131, SSBP4, ISOC2, INO80B-WBP1, SEC61A1, DPP7, PPP6R1, AMDHD2, KLHL17, SENP3, VARS1, TMEM250, SCRIB, ZNF865, ATAD3A, UBE2S, CARM1, SH3BP5L, PLEKHM2, TRIM28, RAB5C, REXO1, INPPL1, PTBP1, PPDPF,
RAB40C, GRINA, HSPBP1, PPP1R9B, RP4-583P15.15, HMGA1, SART1, PRR12, HDGF, DDX54, ARFGAP1, IMPDH1, PCBP1, PNPLA6, OPLAH, INO80E, CPTP, PFKL, FDXR, TMEM259, ATXN7L3, LONP1, MAF1, PNPLA2, NEURL4,
CENPB, CSNK1G2, ZNF653, HNRNPUL1, GRK6, ECI1, EFHD2, USP5, MGAT1, GNAI2, UBALD1, USP20, SURF4, SIRT6, EEF2, CLCN7, GANAB, RPS9, SLC39A7, AP3D1, HIRA, ZBTB7B, NSMF, CDC37, STK40,
CAPN1, RP11-5A19.5, FZR1, MAP7D1, NFE2L1, CSK, PRKCSH, RHOT2, HNRNPL, TMEM129, SBNO2, DAZAP1, LAMP1, CAPN15, EMP3, EMD, P4HB, EGLN2, PPAN-P2RY11, MRPL12, ZNF787, MARK2, LASP1, ARHGEF2, CTU1,
PIEZO1, SLC1A5, CYBA, WDR1, CBARP, CYC1, MOGS, FLNA, RAC3, RAB11B, ARF5, ZC3H3, MTA1, CDC34, EIF4A1, TMEM160, PPP1R12C, TLE5, MTSS2, PDAP1, IRAK1, STUB1, NCOR2, DNAJC5, AJM1,
PIM1, MED16, RTEL1-TNFRSF6B, KIFC2, CNOT3, ACADVL, CHTF8, ATP6AP1, ZDHHC8, VASP, RNF166, CHPF2, TPRN, PBX2, EIF4G1, ATP13A1, ZYX, OGFR, CIC, CPLANE2, TLN1, IKBKG, UNC13D, HMG20B, ISY1-RAB43,
ACADS, ESYT1, PFDN6, CTXN1, H2AX, GTF2H4, LRRC59, PTPN23, CLASRP, PRPF19, TGFB1, AP2A1, PLPPR2, PCSK4, PGAM1, SH3GLB2, TMC6, ZBTB12, LMNA, SND1, PCNX3, TTLL12, SLC2A4RG, SPI1, CHMP4B,
TMED9, PYCR2, HNRNPUL2-BSCL2, RP11-805F19.4, CAPNS1, VAT1, UPF1, MRPL23, CLUH, COPE, UNC93B1, ICAM5, SESN2, BOP1, TSSC4, ZNF628, RTEL1, HDAC10, SLC75A1, RECQL4, DDIT4, TAOK2, LSM4, KDM5C, PUSL1,
WDTC1, CARD9, AC002310.11, FKBP8, DGKZ, SKIC2, GNB1, MLLT1, CBX8, MTA2, PRKACA, SZRD1, SLC25A1, FBRS, UBA52, LMNB2, YBX1, CCAR2, MYH9, CHCHD10, UBL4A, GPS1, SREBF2, NAPRT, CCDC71L
